Organism: Homo sapiens
Source: Enrichr library Rummagene transcription factors
Set type: gene sets mined from supplementary tables of open-access papers
Resource: https://rummagene.com/

Genes (1183):
ADNP, ADNP2, AEBP1, AEBP2, AHCTF1, AHDC1, AHR, AHRR, AIRE, AKAP8, AKAP8L, AKNA, ALX1, ALX3, ALX4, ANKZF1, AR, ARHGAP35, ARID2, ARID3A, ARID3B, ARID3C, ARID5A, ARID5B, ARNT,
ARNT2, ASCL1, ASCL2, ASCL3, ASCL4, ASH1L, ATF1, ATF2, ATF3, ATF4, ATF6, ATF6B, ATF7, ATMIN, ATOH1, ATOH7, ATOH8, BACH1, BACH2, BARHL1, BARHL2, BARX1, BARX2, BATF, BATF2,
BATF3, BAZ2A, BAZ2B, BBX, BCL11A, BCL11B, BCL6, BCL6B, BHLHA9, BHLHE22, BHLHE23, BHLHE40, BHLHE41, BMAL1, BMAL2, BNC1, BNC2, BORCS8-MEF2B, BPTF, BRF2, BSX, CAMTA1, CAMTA2, CARF, CASZ1,
CBX2, CCDC169-SOHLH2, CCDC17, CDC5L, CDX2, CDX4, CEBPA, CEBPB, CEBPE, CEBPG, CEBPZ, CENPA, CENPB, CENPS, CENPS-CORT, CENPT, CGGBP1, CHAMP1, CHCHD3, CIC, CLOCK, CPEB1, CREB1, CREB3L1, CREB3L2,
CREB3L3, CREB3L4, CREB5, CREBL2, CREBZF, CREM, CRX, CSRNP1, CSRNP2, CSRNP3, CTCF, CTCFL, CUX2, CXXC1, CXXC4, CXXC5, DACH1, DACH2, DBP, DBX1, DBX2, DDIT3, DEAF1, DLX1, DLX2,
DLX3, DLX4, DLX5, DLX6, DMBX1, DMRT1, DMRT2, DMRT3, DMRTA1, DMRTA2, DMRTC2, DMTF1, DNMT1, DNTTIP1, DOT1L, DPF1, DPF3, DR1, DRAP1, DRGX, DZIP1, E2F2, E2F3, E2F4, E2F5,
E2F6, E2F7, E2F8, E4F1, EBF1, EBF2, EBF3, EBF4, EEA1, EGR1, EGR2, EGR3, EGR4, EHF, ELF1, ELF2, ELF3, ELF4, ELF5, ELK1, ELK3, ELK4, EMX1, EMX2, EN2,
EOMES, EPAS1, ERF, ERG, ESR1, ESR2, ESRRA, ESRRB, ESRRG, ETS1, ETS2, ETV1, ETV2, ETV3, ETV3L, ETV4, ETV5, ETV6, EVX1, EVX2, FAM170A, FBXL19, FERD3L, FEV, FEZF1,
FEZF2, FIGLA, FLI1, FLYWCH1, FOS, FOSB, FOSL1, FOSL2, FOXA1, FOXA2, FOXA3, FOXB1, FOXB2, FOXD3, FOXF1, FOXG1, FOXH1, FOXI1, FOXI2, FOXI3, FOXJ1, FOXJ2, FOXJ3, FOXK1, FOXK2,
FOXL1, FOXM1, FOXN1, FOXN2, FOXN3, FOXN4, FOXO1, FOXO4, FOXO6, FOXP1, FOXP2, FOXP3, FOXP4, FOXR1, FOXR2, FOXS1, GABPA, GATA1, GATA2, GATA3, GATA4, GATA5, GATA6, GATAD2A, GBX1,
GBX2, GCM1, GCM2, GFI1, GFI1B, GLI1, GLI2, GLI3, GLIS1, GLIS2, GLIS3, GLMP, GLYR1, GMEB1, GMEB2, GPBP1, GRHL1, GRHL2, GRHL3, GSC, GSX1, GSX2, GTF2B, GTF2I, GTF2IRD1,
GTF2IRD2, GTF2IRD2B, GTF3A, GZF1, HAND1, HAND2, HBP1, HDX, HELT, HES1, HES2, HES3, HES6, HES7, HESX1, HEY1, HEY2, HEYL, HHEX, HIC1, HIC2, HIF1A, HIF3A, HINFP, HIVEP1,
HIVEP2, HIVEP3, HLF, HLX, HMBOX1, HMG20A, HMG20B, HMGA1, HMGN3, HMX2, HMX3, HNF1A, HNF1B, HNF4A, HNF4G, HOMEZ, HOXA1, HOXA10, HOXA11, HOXA13, HOXA3, HOXA5, HOXA6, HOXA7, HOXA9,
HOXB1, HOXB13, HOXB2, HOXB3, HOXB5, HOXB6, HOXB7, HOXB9, HOXC10, HOXC11, HOXC12, HOXC13, HOXC4, HOXC5, HOXC6, HOXC8, HOXC9, HOXD10, HOXD11, HOXD12, HOXD13, HOXD3, HOXD4, HOXD8, HOXD9,
HSF1, HSF2, HSF4, HSF5, IKZF1, IKZF2, IKZF3, IKZF4, IKZF5, INSM2, IRF1, IRF2, IRF3, IRF4, IRF5, IRF6, IRF7, IRF8, IRF9, IRX2, IRX3, IRX4, IRX5, IRX6, ISL1,
ISL2, ISX, JAZF1, JDP2, JRK, JRKL, JUN, JUNB, KAT7, KCMF1, KCNIP3, KDM2A, KDM2B, KDM5B, KIN, KLF1, KLF10, KLF11, KLF12, KLF13, KLF14, KLF15, KLF16, KLF17, KLF2,
KLF3, KLF4, KLF5, KLF6, KLF7, KLF8, KLF9, KMT2A, L3MBTL1, L3MBTL3, L3MBTL4, LBX1, LBX2, LCOR, LCORL, LEF1, LHX1, LHX2, LHX3, LHX4, LHX5, LHX6, LHX8, LHX9, LIN28A,
LIN28B, LIN54, LMX1A, LMX1B, LTF, LYL1, MAFA, MAFB, MAFF, MAFG, MAFK, MAX, MAZ, MBD1, MBD2, MBD3, MBD4, MBD6, MBNL2, MECOM, MECP2, MEF2A, MEF2B, MEF2C, MEF2D,
MEIS1, MEIS2, MEIS3, MEIS3P1, MEIS3P2, MEOX1, MEOX2, MESP1, MESP2, MGA, MITF, MIXL1, MLX, MLXIP, MLXIPL, MNT, MNX1, MSANTD1, MSANTD4, MSC, MSGN1, MSX1, MSX2, MTERF1, MTERF2,
MTERF3, MTERF4, MTF1, MTF2, MTHFS, MXD1, MXD3, MXD4, MXI1, MYB, MYBL1, MYBL2, MYCL, MYCLP1, MYCN, MYF5, MYF6, MYNN, MYOD1, MYOG, MYPOP, MYRF, MYRFL, MYSM1, MYT1,
MYT1L, MZF1, NACC2, NAIF1, NANOG, NANOGP1, NANOGP8, NCOA1, NCOA2, NCOA3, NEUROD1, NEUROD2, NEUROD4, NEUROD6, NEUROG1, NEUROG2, NEUROG3, NFAT5, NFATC1, NFATC2, NFATC3, NFATC4, NFE2, NFE2L1, NFE2L2,
NFE2L3, NFIA, NFIB, NFIC, NFIL3, NFIX, NFKB1, NFKB2, NFX1, NFXL1, NFYA, NFYB, NFYC, NHLH1, NKRF, NKX1-1, NKX1-2, NKX2-1, NKX2-2, NKX2-3, NKX2-5, NKX2-6, NKX2-8, NKX3-1, NKX3-2,
NKX6-1, NKX6-2, NKX6-3, NOBOX, NOTO, NPAS1, NPAS2, NPAS3, NPAS4, NR0B1, NR1D1, NR1D2, NR1H2, NR1H3, NR1H4, NR1I2, NR1I3, NR2C1, NR2C2, NR2E1, NR2E3, NR2F1, NR2F2, NR2F6, NR3C1,
NR3C2, NR4A1, NR4A2, NR4A3, NR5A1, NR5A2, NR6A1, NRF1, NRL, OLIG1, OLIG2, OLIG3, ONECUT1, ONECUT2, ONECUT3, OSR1, OSR2, OTP, OTX1, OTX2, OVOL1, OVOL2, OVOL3, PA2G4, PATZ1,
PAX1, PAX2, PAX3, PAX4, PAX5, PAX6, PAX7, PAX8, PAX9, PBX1, PBX2, PBX3, PBX4, PCGF2, PCGF6, PDX1, PEG3, PGR, PHF1, PHF19, PHF20, PHF21A, PHOX2A, PIN1, PITX1,
PITX2, PITX3, PKNOX1, PKNOX2, PLAG1, PLAGL1, PLAGL2, PLSCR1, POGK, POU1F1, POU2AF1, POU2F1, POU2F2, POU2F3, POU3F1, POU3F4, POU4F1, POU4F2, POU4F3, POU5F2, POU6F1, POU6F2, PPARA, PPARD, PPARG,
PRDM1, PRDM10, PRDM13, PRDM14, PRDM15, PRDM16, PRDM2, PRDM4, PRDM5, PRDM6, PRDM8, PREB, PRMT3, PROP1, PROX1, PROX2, PRR12, PRRX1, PRRX2, PTF1A, PURA, PURB, PURG, RAG1, RARA,
RARB, RARG, RBAK, RBCK1, RBPJ, RBPJL, RBSN, REL, RELA, RELB, REPIN1, REST, REXO4, RFX1, RFX2, RFX3, RFX5, RFX6, RFX7, RFX8, RLF, RORA, RORB, RORC, RREB1,
RUNX1, RUNX2, RUNX3, RXRA, RXRB, RXRG, SAFB, SAFB2, SALL1, SALL2, SALL3, SALL4, SATB1, SATB2, SCMH1, SCML4, SCRT2, SEBOX, SETBP1, SETDB1, SETDB2, SGSM2, SHOX2, SIM1, SIM2,
SIX1, SIX2, SIX3, SIX4, SIX6, SKI, SKIL, SMAD1, SMAD3, SMAD4, SMAD5, SMYD3, SNAI1, SNAI2, SNAI3, SNAPC2, SNAPC4, SNAPC5, SOHLH2, SON, SOX10, SOX13, SOX14, SOX15, SOX17,
SOX21, SOX30, SOX4, SOX5, SOX6, SOX7, SOX8, SP1, SP100, SP110, SP140, SP140L, SP2, SP3, SP4, SP5, SP6, SP7, SP8, SP9, SPDEF, SPEN, SPI1, SPIB, SPIC,
SPZ1, SRCAP, SREBF1, SREBF2, SRF, ST18, STAT1, STAT2, STAT3, STAT4, STAT5A, STAT5B, STAT6, TAL1, TAL2, TBP, TBPL1, TBPL2, TBX1, TBX15, TBX18, TBX19, TBX2, TBX20, TBX21,
TBX22, TBX3, TBX4, TBX5, TBX6, TBXT, TCF12, TCF15, TCF21, TCF23, TCF24, TCF3, TCF4, TCF7, TCF7L1, TCF7L2, TCFL5, TEAD1, TEAD2, TEAD3, TEAD4, TEF, TERB1, TERF1, TERF2,
TET1, TET2, TET3, TFAP2A, TFAP2B, TFAP2C, TFAP2D, TFAP4, TFCP2, TFCP2L1, TFDP1, TFDP2, TFDP3, TFE3, TFEB, TFEC, TGIF1, TGIF2, THAP1, THAP11, THAP2, THAP3, THAP4, THAP7, THRA,
THRB, THYN1, TIGD2, TIGD3, TIGD4, TIGD5, TLX1, TLX2, TLX3, TMF1, TOPORS, TP53, TP63, TP73, TRAFD1, TRERF1, TRPS1, TSC22D1, TSHZ1, TSHZ2, TSHZ3, TTF1, TWIST1, TWIST2, UBP1,
UNCX, USF1, USF2, USF3, VDR, VEZF1, VSX1, VSX2, WIZ, WT1, XBP1, XPA, YBX2, YBX3, YY1, ZBED3, ZBED6, ZBTB1, ZBTB10, ZBTB11, ZBTB14, ZBTB16, ZBTB17, ZBTB18, ZBTB2,
ZBTB20, ZBTB21, ZBTB22, ZBTB24, ZBTB25, ZBTB26, ZBTB3, ZBTB32, ZBTB33, ZBTB34, ZBTB35, ZBTB37, ZBTB38, ZBTB39, ZBTB4, ZBTB40, ZBTB41, ZBTB42, ZBTB43, ZBTB44, ZBTB45, ZBTB46, ZBTB47, ZBTB48, ZBTB49,
ZBTB5, ZBTB6, ZBTB7A, ZBTB7B, ZBTB7C, ZBTB8A, ZBTB8B, ZBTB9, ZC3H8, ZEB1, ZEB2, ZFAT, ZFHX2, ZFHX3, ZFP1, ZFP14, ZFP2, ZFP28, ZFP30, ZFP37, ZFP42, ZFP57, ZFP62, ZFP64, ZFP69,
ZFP82, ZFP90, ZFP91, ZFP92, ZFPM1, ZFPM2, ZFTA, ZFX, ZGLP1, ZHX1, ZHX2, ZHX3, ZIC1, ZIC2, ZIC3, ZIC4, ZIC5, ZKSCAN1, ZKSCAN2, ZKSCAN3, ZKSCAN4, ZKSCAN5, ZKSCAN8, ZMAT1, ZMAT4,
ZNF112, ZNF12, ZNF143, ZNF148, ZNF169, ZNF174, ZNF18, ZNF180, ZNF182, ZNF184, ZNF189, ZNF2, ZNF202, ZNF205, ZNF207, ZNF212, ZNF213, ZNF217, ZNF219, ZNF22, ZNF23, ZNF235, ZNF236, ZNF239, ZNF24,
ZNF248, ZNF25, ZNF250, ZNF260, ZNF263, ZNF268, ZNF274, ZNF276, ZNF277, ZNF280B, ZNF280C, ZNF280D, ZNF281, ZNF282, ZNF286A, ZNF286B, ZNF287, ZNF292, ZNF296, ZNF3, ZNF316, ZNF317, ZNF318, ZNF319, ZNF32,
ZNF322, ZNF326, ZNF329, ZNF335, ZNF341, ZNF346, ZNF35, ZNF354A, ZNF354B, ZNF354C, ZNF358, ZNF362, ZNF365, ZNF366, ZNF367, ZNF382, ZNF384, ZNF385A, ZNF385B, ZNF385C, ZNF394, ZNF395, ZNF397, ZNF398, ZNF407,
ZNF408, ZNF410, ZNF414, ZNF419, ZNF423, ZNF426, ZNF428, ZNF431, ZNF436, ZNF438, ZNF444, ZNF445, ZNF446, ZNF449, ZNF45, ZNF451, ZNF454, ZNF462, ZNF467, ZNF469, ZNF471, ZNF473, ZNF48, ZNF483, ZNF484,
ZNF486, ZNF488, ZNF496, ZNF503, ZNF506, ZNF507, ZNF512, ZNF512B, ZNF513, ZNF516, ZNF518A, ZNF518B, ZNF521, ZNF524, ZNF526, ZNF532, ZNF536, ZNF541, ZNF557, ZNF558, ZNF566, ZNF569, ZNF574, ZNF575, ZNF580,
ZNF582, ZNF583, ZNF585A, ZNF585B, ZNF592, ZNF597, ZNF598, ZNF605, ZNF606, ZNF607, ZNF608, ZNF609, ZNF618, ZNF623, ZNF628, ZNF629, ZNF639, ZNF641, ZNF644, ZNF646, ZNF648, ZNF652, ZNF653, ZNF654, ZNF655,
ZNF664, ZNF667, ZNF668, ZNF679, ZNF683, ZNF687, ZNF688, ZNF689, ZNF691, ZNF692, ZNF696, ZNF697, ZNF7, ZNF704, ZNF706, ZNF710, ZNF711, ZNF722, ZNF735, ZNF740, ZNF746, ZNF750, ZNF76, ZNF764, ZNF768,
ZNF770, ZNF771, ZNF773, ZNF775, ZNF777, ZNF780A, ZNF786, ZNF790, ZNF8, ZNF800, ZNF804A, ZNF804B, ZNF821, ZNF827, ZNF830, ZNF831, ZNF846, ZNF865, ZNF879, ZNF880, ZSCAN10, ZSCAN12, ZSCAN2, ZSCAN20, ZSCAN21,
ZSCAN22, ZSCAN25, ZSCAN26, ZSCAN29, ZSCAN30, ZUP1, ZXDC, ZZZ3

Gene set: PMC9508118-42003 2022 3857 MOESM6 ESM.xlsx-a-Classification Of Camel SON Basal Genes - Transcription Factors SON
Study: PMC9508118
